Ibutilide Action Pathway
Rattus norvegicus, SMPDB, Enrichment Map gene sets

Identifier: SMP0000332
Note: members projected from human orthologs

Genes (39):
- Fxyd2 (FXYD domain-containing ion transport regulator 2)
- Atp1a1 (ATPase Na+/K+ transporting subunit alpha 1)
- Kcnj5 (potassium inwardly-rectifying channel, subfamily J, member 5)
- Hcn4 (hyperpolarization activated cyclic nucleotide-gated potassium channel 4)
- Kcnj2 (potassium inwardly-rectifying channel, subfamily J, member 2)
- Snta1 (syntrophin, alpha 1)
- Atp1a3 (ATPase Na+/K+ transporting subunit alpha 3)
- Tpm2 (tropomyosin 2)
- Dlg1 (discs large MAGUK scaffold protein 1)
- Cacna2d2 (calcium voltage-gated channel auxiliary subunit alpha2delta 2)
- Abcc8 (ATP binding cassette subfamily C member 8)
- Cacna1h (calcium voltage-gated channel subunit alpha1 H)
- Sntb1 (syntrophin, beta 1)
- Kcne2 (potassium voltage-gated channel subfamily E regulatory subunit 2)
- Atp1b1 (ATPase Na+/K+ transporting subunit beta 1)
- Scn5a (sodium voltage-gated channel alpha subunit 5)
- Kcnj11 (potassium inwardly-rectifying channel, subfamily J, member 11)
- Kcnk1 (potassium two pore domain channel subfamily K member 1)
- Chrm2 (cholinergic receptor, muscarinic 2)
- Atp1b2 (ATPase Na+/K+ transporting subunit beta 2)
- Kcnj8 (potassium inwardly-rectifying channel, subfamily J, member 8)
- Cacna1g (calcium voltage-gated channel subunit alpha1 G)
- Cacna1c (calcium voltage-gated channel subunit alpha1 C)
- Adrb1 (adrenoceptor beta 1)
- Cacnb1 (calcium voltage-gated channel auxiliary subunit beta 1)
- Atp1a4 (ATPase Na+/K+ transporting subunit alpha 4)
- Slc8a1 (solute carrier family 8 member A1)
- Kcne1 (potassium voltage-gated channel subfamily E regulatory subunit 1)
- Kcnj4 (potassium inwardly-rectifying channel, subfamily J, member 4)
- Kcnh2 (potassium voltage-gated channel subfamily H member 2)
- Atp2a2 (ATPase sarcoplasmic/endoplasmic reticulum Ca2+ transporting 2)
- Atp1a2 (ATPase Na+/K+ transporting subunit alpha 2)
- Kcnq1 (potassium voltage-gated channel subfamily Q member 1)
- Kcnd3 (potassium voltage-gated channel subfamily D member 3)
- Abcc9 (ATP binding cassette subfamily C member 9)
- Atp1b3 (ATPase Na+/K+ transporting subunit beta 3)
- Prkaca (protein kinase cAMP-activated catalytic subunit alpha)
- Kcna5 (potassium voltage-gated channel subfamily A member 5)
- Kcnj3 (potassium inwardly-rectifying channel, subfamily J, member 3)
